Gene set: HP_ANGULAR_CHEILITIS
Species: Homo sapiens
Database: MSigDB 2026.2.Hs, Human Phenotype Ontology
Description: Angular cheilitis. A type of inflammation of the lips involving one or both of the corners of the mouth. [https://orcid.org/0000-0002-0736-9199]
Exact source: HP:0030318

Members (15):
- AMN (amnion associated transmembrane protein)
- CAST (calpastatin)
- CUBN (cubilin)
- DSC3 (desmocollin 3)
- GJB2 (gap junction protein beta 2)
- GJB6 (gap junction protein beta 6)
- ICOSLG (inducible T cell costimulator ligand)
- KRT16 (keratin 16)
- KRT17 (keratin 17)
- KRT6A (keratin 6A)
- KRT6B (keratin 6B)
- MBTPS1 (membrane bound transcription factor peptidase, site 1)
- SPINK5 (serine peptidase inhibitor Kazal type 5)
- SREBF1 (sterol regulatory element binding transcription factor 1)
- TMPRSS6 (transmembrane serine protease 6)
